GNE-3511
Homo sapiens, Probes & Drugs

Targets (10):
- DLK1 (delta like non-canonical Notch ligand 1): biochemical pActivity 8.96
- MAP3K10 (mitogen-activated protein kinase kinase kinase 10): biochemical pActivity 6.12
- MAP3K11 (mitogen-activated protein kinase kinase kinase 11): biochemical pActivity 6.22
- MAP3K12 (mitogen-activated protein kinase kinase kinase 12): inhibitor; biochemical pActivity 9.3; cellular pActivity 7.52
- MAP3K13 (mitogen-activated protein kinase kinase kinase 13): inhibitor; biochemical pActivity 9.3
- MAP3K9 (mitogen-activated protein kinase kinase kinase 9): inhibitor; biochemical pActivity 7.17
- MAPK10 (mitogen-activated protein kinase 10): inhibitor; biochemical pActivity 6.44
- MAPK8 (mitogen-activated protein kinase 8): inhibitor; biochemical pActivity 6.89
- MAPK9 (mitogen-activated protein kinase 9): biochemical pActivity 6.29
- RPS6KB1 (ribosomal protein S6 kinase B1): inhibitor; biochemical pActivity 5.71
